Organism: Mus musculus
Source: miEAA, GO Annotations indirect mature

microRNAs (1):
mmu-miR-509-5p

microRNA set: positive regulation of heme biosynthetic process (GO:0070455)
